Organism: Homo sapiens
Source: singleCellBase
Tissue: Beta cells

Markers, PMID 31928884 (3):
CLU, LINC01191, Trr

Cell type: Endocrine cells, Beta cells
Subtypes: Polyhormonal endocrine cells
Papers: Identification of a LIF-Responsive, Replication-Competent Subpopulation of Human beta Cells
